Organism: Homo sapiens
Source: DSigDB
Evidence: text mining of abstracts

Genes named with it (16):
- ACSM3 (acyl-CoA synthetase medium chain family member 3): PMID 22102505, 22273172, 21770213, 24347398, 23338939, 20942530
- ATP8A2 (ATPase phospholipid transporting 8A2): PMID 21485859, 20888407, 20713077, 21365311, 21717600, 23877122
- CDSN (corneodesmosin): PMID 23160451, 24401106, 21180723, 22038984, 21028838, 19464666
- CFB (complement factor B): PMID 24473228, 23955836, 24778968, 22511618, 24549406, 20529676
- CXCR1 (C-X-C motif chemokine receptor 1): PMID 21898778, 23540798, 21826370, 21854071, 24984113, 20102192
- CYLD (CYLD lysine 63 deubiquitinase): PMID 21655573, 24892381, 22545948, 23982722, 23886439, 20443642
- CYREN (cell cycle regulator of NHEJ): PMID 23837857, 21426177, 24156489, 24746227, 21542684
- EREG (epiregulin): PMID 20126778, 20943412, 21294511, 20731461, 20201539, 25000495
- GTF2A1L (general transcription factor IIA subunit 1 like): PMID 24991262, 20025208, 23294517, 21678508, 24096725, 24004066
- INS (insulin): PMID 24766786, 22887961, 20194788, 20064541, 21717600
- NOC2L (NOC2 like nucleolar associated transcriptional repressor): PMID 21294511, 25037021, 22653268, 20428545, 24358474, 20201539
- PMP2 (peripheral myelin protein 2): PMID 22025308, 21503295, 21790194, 21844369, 22282197, 22583209
- PR@: PMID 23900343, 22629884, 21969102, 25026192, 19479738, 22587384
- REXO1L1P (REXO1 like 1, pseudogene): PMID 22834278, 22410840, 24577232, 22417764, 21210045
- ROS1 (ROS proto-oncogene 1, receptor tyrosine kinase): PMID 24222918, 22891547, 23886439, 20045429, 20815770, 20623373
- SULT1A3 (sulfotransferase family 1A member 3): PMID 23514509, 24162548, 22765649, 22710438, 20567786

Compound: Buckminsterfullerene
